Uterine Leiomyosarcoma
Homo sapiens, miEAA, HMDD precursor

microRNAs (2):
hsa-mir-15a hsa-mir-31
